Phenotype: normal protein localization to cytoplasm
Species: Schizosaccharomyces pombe
Database: PomBase single-locus phenotype annotations
Description: A cell phenotype observed in the vegetative growth phase of the life cycle in which the localization of a protein to all or part of the cytoplasm is normal (i.e. indistinguishable from wild type).
Identifier: FYPO:0001788
Synonyms: normal protein localisation to cytoplasm; normal protein localization to cytoplasm during vegetative growth
Parent terms: is a normal protein localization during vegetative growth
Child terms with annotated genes: normal protein localization to cytoplasmic stress granule (3); normal protein localization to cytoplasm during cellular response to salt stress (1)

Genes whose perturbation gives this phenotype (15):
- elf1 (AAA family ATPase Elf1): elf1-1 (amino_acid_mutation, Not assayed or wild type, microscopy) PMID:12110682
- git1 (C2 domain protein Git1): git1delta (deletion, microscopy) PMID:16489217
- glo1 (glyoxalase I glo1): glo1delta (deletion, microscopy) PMID:16141205
- mak1 (phosphorelay sensor kinase Mak1): mak1delta (deletion, microscopy) PMID:20919928
- mak2 (phosphorelay sensor kinase Mak2): mak2delta (deletion, microscopy) PMID:20919928
- mak3 (phosphorelay sensor kinase Mak3): mak3delta (deletion, microscopy) PMID:20919928
- mpr1 (histidine-containing response regulator phosphotransferase Mpr1): mpr1-H221Q (amino_acid_mutation, Not assayed or wild type, microscopy) PMID:20919928
- ned1 (lipin, phosphatidate phosphatase Ned1): ned1-1 (amino_acid_mutation, Not assayed or wild type, microscopy) PMID:12376568
- pap1 (DNA-binding transcription factor, oxidative stress-responsive Pap1/Caf3): pap1-C523A (amino_acid_mutation, Not assayed or wild type, microscopy) PMID:12100563; pap1-C278A (amino_acid_mutation, Not assayed or wild type, microscopy) PMID:12100563; pap1-C501A (amino_acid_mutation, Not assayed or wild type, microscopy) PMID:12100563
- rad24 (14-3-3 protein Rad24): rad24delta (deletion, microscopy) PMID:24451546
- rad25 (14-3-3 protein Rad25): rad25delta (deletion, microscopy) PMID:24451546
- rgp1 (protein sat1): rgp1delta (deletion, microscopy) PMID:21035342
- ric1 (Rab-specific(Ryh1/Ypt6) Ric1-Rgp1 guanyl-nucleotide exchange factor subunit Ric1/Sat4): ric1delta (deletion, microscopy) PMID:21035342
- ryh1 (Rab family GTPase Ryh1): ryh1delta (deletion, microscopy) PMID:21035342
- srk1 (MAPK-activated protein kinase Srk1): srk1delta (deletion, microscopy) PMID:12080074; srk1+ (wild_type, Overexpression, microscopy) PMID:12080074

Further genes annotated to more specific terms (4):
cpn1 crm1 eti1 wis1
